mesovarium
Mus musculus, Alliance of Genome Resources curated wild-type expression

Identifier: EMAPA:17961
Parent terms: part of female reproductive system; part of female associated reproductive structure
Aspect: anatomical structure

Genes expressed here (12):
- Col16a1 (collagen, type XVI, alpha 1): (TS28, RNA in situ)
- Col6a1 (collagen, type VI, alpha 1): (TS23, RNA in situ)
- Egfl6 (EGF-like-domain, multiple 6): (TS21, RNA in situ)
- Enpep (glutamyl aminopeptidase): (TS21, RNA in situ)
- Igfbp2 (insulin-like growth factor binding protein 2): (TS21, RNA in situ)
- Lrrn4 (leucine rich repeat neuronal 4): (TS21, RNA in situ)
- Ltbp1 (latent transforming growth factor beta binding protein 1): (TS23, RNA in situ)
- Maf (MAF bZIP transcription factor): (TS21, RNA in situ)
- Mfap4 (microfibrillar-associated protein 4): (TS21, RNA in situ)
- Mgp (matrix Gla protein): (TS28, RNA in situ)
- Myh11 (myosin, heavy polypeptide 11, smooth muscle): (TS28, RNA in situ)
- Sbspon (somatomedin B and thrombospondin, type 1 domain containing): (TS21, RNA in situ)
